long QT syndrome 13
Rattus norvegicus, Alliance of Genome Resources disease annotations

A long QT syndrome that has material basis in dominant inheritance of mutation in the KCNJ5 gene on chromosome 11q24.3.

Identifier: DOID:0110654
Synonyms: LQT13
Parent terms: is a autosomal dominant disease; is a long QT syndrome
Evidence codes: IEA electronic annotation

Associated genes (1):
- Kcnj5 (potassium inwardly-rectifying channel, subfamily J, member 5): implicated via orthology, IEA based on KCNJ5 (Hsa)
